Transcription factor: ZNF578 (zinc finger protein 578)
Species: Homo sapiens
Database: ChEA3 tissue library, breast
Content: genes co-expressed with the factor in samples of this tissue

Co-expressed genes (300):
PTGIR, LRRC37A, FAM76A, TRIM72, PGBD4, MYOG, RNASEH2B, PPM1N, MTHFD2P1, ZNF527, BCDIN3D, PCNX2, SCUBE1, UBTFL9, RP11-113I24.1, EFR3B, GPR85, DCUN1D3, ERCC4, CELF4, SUZ12P1, CNKSR2, EMX2, PAK3, DAW1,
TIMM50, TTC39C, WNT3, SENP2, ZSWIM1, SYT14, KIAA1210, ZNF70, PCDHB1, KLLN, CTD-2369P2.10, ZNF280B, GPLD1, PDGFA, RP11-43P5.1, TIAL1, CELF5, SLX4IP, GABBR2, SULT1A1, HMGN1P14, ELAVL3, ETFBKMT, SRGAP2B, ZC2HC1C,
RPGRIP1, MIR9-1HG, LMO3, GRM3, TOX4, COLEC12, TTLL5, RP11-93O17.2, ALG14, MINAR2, GSTT4, CACNA1A, MON1B, ABC7-42418200C9.1, MIA2, CCBE1, LRTM1, RPS3AP46, TRIM38, AC091493.1, B3GALT1, RNF150, GPALPP1, ENOX1, NIFKP4,
ZNF333, SLC30A4, SDC3, SFI1, PPIL6, ZNF66, GBP1P1, GPATCH2, ANKS1B, SLC30A7, RIC8B, FMR1, GCM1, CCR4, RP11-473P24.2, TNFRSF13C, GPR35, LCOR, FAM110B, MIR1915HG, MCOLN3, HNRNPA1P54, DPP6, ZNF286B, CEBPZOS,
SIAE, ZNF506, FOXP2, CNR2, BROX, SLC3A1, RSRC1, PPIE, LANCL3, ZNF100, DISP2, ZNF546, FKBP9P1, ZNF268, ZNF483, OPRK1, DPF3, AC008686.1, LLNLF-187D8.1, RPGRIP1L, STXBP4, IL5RA, STK33P1, BCORP1, FBXL18,
UBTFL11, ZNF688, DZANK1, SYCP3, PDE11A, TSPY23P, AFMID, AC073055.2, TBR1, GRIA4, NPFFR1, FBXO48, AC009967.3, CD3G, RP11-307A17.2, CNGB1, CDKL1, OLA1P2, TRIM41, CHST5, ZSCAN5A, DACT3, RP11-44F14.1, ZNF736P3Y, TCF21,
TRHDE, OAZ2, SLC25A48, RAB2B, MRO, SERAC1, COA6, AC007322.7, TSPY12P, RP5-1000K24.2, MYO3B, RPS2P45, BAG4, KHDC1, RIPPLY3, AC006335.6, MCRIP2P2, CSF2RA, RP11-551L14.4, NANOG, DR1, LILRB1, TCEANC2, ARHGAP22, RBMY2YP,
NMNAT1, IYD, SHISA9, KIR3DX1, C2orf81, AC010141.6, LRRC36, SCLY, LL22NC03-23C6.15, KCNJ15, ST8SIA1, TRPV1, RP11-507M3.1, NDUFB4P7, RPLP0P2, AC004945.1, KCNMB1, TAF8, PPIAL4G, RP11-654C22.1, HIF3A, GSTO2, PATE4, SLC7A14, RP4-562D20.2,
USP9YP9, CDKL5, ABHD1, ACVR2B, PRKY, FGF8, OPA3, C4orf36, SHOX, MS4A10, LCTL, ZNF414, GALR1, NDP, AC008072.1, RP11-455G16.1, KIF6, AC083899.1, RGR, PDP2, PCBD2, RHD, TRMT9B, GSG1, CTSLP2,
TFAP4, RP11-15B24.5, LMNTD1, LILRA5, CRPPA, LYRM7, SAG, ACBD7, PCDHA4, ZNF886P, SLFN12L, MOBP, CA5A, ELOA3P, ARID3A, PDLIM2, SLC35E3, RP11-395C17.1, DELEC1, PLEKHA1, RP11-373F14.2, UNC80, RP11-74M13.4, GRAMD4P3, TSPAN19,
ZNF396, RP4-701O16.5, CTD-2311M21.2, ATP6AP1L, ZC3H11D, FAM221A, C1QTNF9, MARK2P11, CDH8, FAM169BP, ZNF462, CCDC180, SEC14L6, NUGGC, AC005626.3, EFCAB12, ZNF665, SCN3B, C16orf54, EFCAB11, FANK1, MCF2L2, TSLIG3C, FOXF2, ZNF99,
PIGX, FFAR2, CRYBB2P1, AL023806.1, ONECUT3, SLC4A5, RP11-617J18.1, RP5-994D16.11, ZNF713, TMC2, RP11-153M7.3, PRKN, ARL5C, HYKK, ZNF549, RNFT2, LINC02210, FBXL17, DNAL1, C10orf67, RP11-169L17.3, CCDC125, MAS1, KCTD19, RP1-274L7.4
